Organism: Drosophila melanogaster
Source: TargetScan Fly 7.2
Method: predicted from conserved seed matches in 3' UTRs; 8mer sites are usually the strongest, then 7mer-m8 and 7mer-A1

Predicted targets whose best site is 7mer-a1 (44):
Cka Gyc76C unc-104 CG9095 Lim3 Ppa smash BicD Nckx30C CG4768 Sec16 ph-d heph kcc Ythdf GlcT CG32170 Tsp97E CG43367 CG42637 eIF4H1 E(Pc) shg sdt Bacc
Cph Khc-73 pps CG15740 SK CG3556 Upf2 CG46339 Rilpl eys Gbeta13F CASK CG13937 CG31381 Gas8 hts CG12964 dpr12 CG32576

Predicted targets whose best site is 7mer-m8 (85):
- mei-P26 (meiotic P26)
- CG18870 (uncharacterized protein)
- Ndg (Nidogen)
- bma (black match)
- eya (eyes absent)
- CG13506 (uncharacterized protein)
- CG5756 (uncharacterized protein)
- Liprin-alpha (Liprin-alpha)
- RagA-B (Ras-related GTP binding A/B)
- Sirt2 (Sirtuin 2)
- CG12236 (uncharacterized protein)
- CG9917 (uncharacterized protein)
- Usf (Usf)
- CG13398 (uncharacterized protein)
- Shaw (Shaker cognate w)
- scrt (scratch)
- CG31638 (uncharacterized protein)
- Trf2 (TATA box binding protein-related factor 2)
- Gad1 (Glutamic acid decarboxylase 1)
- plum (plum)
- eas (easily shocked)
- Mo25 (Mo25)
- shakB (shaking B)
- chif (chiffon)
- rn (rotund)
- Cf2 (Chorion factor 2)
- Tgi (Tondu-domain-containing Growth Inhibitor)
- CG42733 (uncharacterized protein)
- Pits (Protein interacting with Ttk69 and Sin3A)
- S1P (Site-1 protease)
- rhea (rhea)
- HDAC4 (Histone deacetylase 4)
- Spn (Spinophilin)
- Gcn2 (Gcn2)
- fax (failed axon connections)
- Rich (RIC1 homolog)
- hec (hector)
- CG3328 (uncharacterized protein)
- CG44477 (uncharacterized protein)
- Cpsf6 (Cleavage and polyadenylation specific factor 6)
- CG42450 (uncharacterized protein)
- Gdap2 (Gdap2)
- heca (headcase)
- Dph5 (Diphthamide methyltransferase)
- Sesn (Sestrin)
- dpr13 (defective proboscis extension response 13)
- fne (found in neurons)
- Blimp-1 (Blimp-1)
- Tmep (Transmembrane endosomal protein)
- DIP-beta (Dpr-interacting protein beta)
- EcR (Ecdysone receptor)
- Clamp (Chromatin-linked adaptor for MSL proteins)
- Nagk (N-acetylglucosamine kinase)
- CG16779 (uncharacterized protein)
- CG18265 (uncharacterized protein)
- opa (odd paired)
- Gfrl (Glial cell line-derived neurotrophic family receptor-like)
- Dyrk2 (Dual-specificity tyrosine phosphorylation-regulated kinase 2)
- Megf8 (Multiple EGF like domains 8)
- eag (ether a go-go)
- CG12025 (uncharacterized protein)
- CG3168 (uncharacterized protein)
- tamo (tamo)
- fmt (fiery mountain)
- Klp10A (Kinesin-like protein at 10A)
- Ca-beta (Ca2+-channel-protein-beta-subunit)
- ChAT (Choline acetyltransferase)
- FMRFa (FMRFamide)
- Glut1 (Glucose transporter 1)
- CenG1A (Centaurin gamma 1A)
- fs(1)h (female sterile (1) homeotic)
- Unr (Upstream of N-ras)
- DIP-gamma (Dpr-interacting protein gamma)
- Epac (Exchange protein directly activated by cAMP)
- CG14712 (uncharacterized protein)
- CG14564 (uncharacterized protein)
- ASPP (Ankyrin-repeat, SH3-domain, and Proline-rich-region containing Protein)
- robo1 (roundabout 1)
- Bicra (BRD4 interacting chromatin remodeling complex associated protein)
- bif (bifocal)
- robo2 (roundabout 2)
- Su(dx) (Suppressor of deltex)
- CG43155 (uncharacterized protein)
- Spt20 (Spt20)
- Hr38 (Hormone receptor-like in 38)

Predicted targets whose best site is 8mer (102):
- Octbeta3R (Octopamine beta3 receptor)
- dsd (distracted)
- raw (raw)
- lqf (liquid facets)
- PTPMT1 (Protein tyrosine phosphatase, mitochondrial 1)
- CG5191 (uncharacterized protein)
- Lrch (Leucine-rich-repeats and calponin homology domain protein)
- kek5 (kekkon 5)
- Tdg (Thymine DNA glycosylase)
- Cipc (Clock interacting protein circadian)
- ctp (cut up)
- slv (saliva)
- sNPF-R (short neuropeptide F receptor)
- Antp (Antennapedia)
- Epp (Ecdysteroid phosphate phosphatase)
- Myc (Myc)
- PCB (Pyruvate carboxylase)
- lin (lines)
- chinmo (Chronologically inappropriate morphogenesis)
- mtt (mangetout)
- List (Lithium-inducible SLC6 transporter)
- CG14478 (uncharacterized protein)
- CG34377 (uncharacterized protein)
- sick (sickie)
- dpr9 (defective proboscis extension response 9)
- NFAT (NFAT nuclear factor)
- abd-A (abdominal A)
- Hml (Hemolectin)
- bol (boule)
- CG15236 (uncharacterized protein)
- trv (trivet)
- dally (division abnormally delayed)
- Mef2 (Myocyte enhancer factor 2)
- para (paralytic)
- CG42361 (uncharacterized protein)
- SP2353 (SP2353)
- ringer (ringmaker)
- Not1 (Not1)
- tio (tiptop)
- rut (rutabaga)
- exd (extradenticle)
- foxo (forkhead box, sub-group O)
- CG32333 (uncharacterized protein)
- Ubx (Ultrabithorax)
- luna (luna)
- fray (frayed)
- Tl (Toll)
- Tbc1d22 (TBC1 domain family member 22)
- dlg1 (discs large 1)
- hth (homothorax)
- Dab (Disabled)
- Klp98A (Kinesin-like protein at 98A)
- CG33947 (uncharacterized protein)
- dlp (dally-like)
- CG43103 (uncharacterized protein)
- blow (blown fuse)
- FMRFaR (FMRFamide Receptor)
- CG13144 (uncharacterized protein)
- CARPB (Carbonic anhydrase-related protein B)
- Adar (Adenosine deaminase acting on RNA)
- Rbp9 (RNA-binding protein 9)
- p24-2 (p24-related-2)
- dpr5 (defective proboscis extension response 5)
- CG6051 (uncharacterized protein)
- side-VIII (sidestep VIII)
- CG12123 (uncharacterized protein)
- myd (mayday)
- ZnT86D (Zinc transporter 86D)
- Lsd-2 (Lipid storage droplet-2)
- CG6225 (uncharacterized protein)
- fz2 (frizzled 2)
- CG3457 (uncharacterized protein)
- gpp (grappa)
- MTA1-like (Metastasis associated 1-like)
- cg (combgap)
- MnM (myomesin and myosin binding protein)
- RpS8 (Ribosomal protein S8)
- CG10494 (uncharacterized protein)
- CG10097 (uncharacterized protein)
- Syn2 (Syntrophin-like 2)
- Mnr (Membrane-bound Notch regulator)
- CG3919 (uncharacterized protein)
- fru (fruitless)
- Tis11 (Tis11 zinc finger protein)
- hwt (heavyweight)
- CG46320 (uncharacterized protein)
- Abl (Abl tyrosine kinase)
- beat-VI (beaten path VI)
- Sema1a (Semaphorin 1a)
- Drl-2 (Derailed 2)
- tok (tolkin)
- nerfin-1 (nervous fingers 1)
- CG15212 (uncharacterized protein)
- Octbeta1R (Octopamine beta1 receptor)
- CG42594 (uncharacterized protein)
- kek1 (kekkon 1)
- Taf5 (TBP-associated factor 5)
- Pof (Painting of fourth)
- Rim (Rab3 interacting molecule)
- CG17816 (uncharacterized protein)
- E23 (Early gene at 23)
- BomBc3 (Bomanin Bicipital 3)

microRNA family: miR-iab-8-5p
